GO term: protein dimerization activity
Species: Candida tropicalis MYA-3404
Database: Gene Ontology annotations
Description: The formation of a protein dimer, a macromolecular structure consists of two noncovalently associated identical or nonidentical subunits.
Identifier: GO:0046983
Parent terms: is a protein binding
Child terms with annotated genes: protein homodimerization activity (6); protein heterodimerization activity (30)
Aspect: molecular function
Evidence codes: IEA electronic annotation

Genes annotated directly: enables, IEA (12):
- RTG1 (Rtg1p)
- RLM1 (Rlm1p)
- TRY6 (Try6p)
- HMS1 (Hms1p)
- CPH2 (Cph2p)
- RPC40 (DNA-directed RNA polymerase core subunit)
- RTG3 (Rtg3p)
- PHO4 (phosphate-sensing transcription factor)
- MCM1 (transcription factor)
- HOM2 (aspartate-semialdehyde dehydrogenase)
- CTRG_03853 (DNA-directed RNA polymerase II core subunit)
- TYE7 (regulatory transcription factor TYE7)

Further genes annotated to more specific terms (36):
- CSE4 (centromeric DNA-binding histone H3-like protein)
- CTRG_00709 (uncharacterized protein)
- CTRG_02049 (uncharacterized protein)
- CTRG_02619 (uncharacterized protein)
- CTRG_03191 (chromatin modification protein)
- CTRG_03568 (uncharacterized protein)
- CTRG_03979 (uncharacterized protein)
- CTRG_04739 (uncharacterized protein)
- CTRG_05681 (uncharacterized protein)
- DPB4 (DNA polymerase epsilon noncatalytic subunit)
- GCN2 (serine/threonine-protein kinase)
- GPD1 (glycerol-3-phosphate dehydrogenase (NAD(+)))
- GPD2 (Gpd2p)
- HAP3 (Hap3p)
- HAP31 (Hap31p)
- HAP5 (Hap5p)
- HFL1 (DNA polymerase epsilon noncatalytic subunit)
- HFL2 (negative cofactor 2 transcription regulator complex subunit)
- HHF1 (histone)
- HHF22 (histone)
- HHT1 (Hht1p)
- HHT2 (histone)
- HHT21 (Hht21p)
- HTA1 (Hta1p)
- HTA2 (histone H2A)
- HTA3 (histone H2AZ)
- HTB1 (histone H2B)
- KAR3 (Kar3p)
- MGE1 (Mge1p)
- NCB2 (negative cofactor 2 transcription regulator complex subunit)
- SPT3 (transcriptional regulator)
- TAF19 (Taf19p)
- TAF60 (Taf60p)
- TBF1 (Tbf1p)
- TIP20 (Tip20p)
- USO5 (Uso5p)
